Gene set: TBCD
Species: Homo sapiens
Database: Enrichr library BioPlex 2017
Set type: proteins that physically interact with the named protein or belong to its complex
Resource: http://bioplex.hms.harvard.edu/

Genes (11):
BSG, CRYL1, IL17RA, IL1R2, LRRC4, NCR3LG1, SCN2B, TUBB, TUBB2A, TUBB2B, VSIG1
